Relations of Homo sapiens DDX20 in curated interaction databases, through Pathway Commons

DDX20 interacts with A2M (IntAct) [PMID 32814053]; ACE2 (BioGRID) [PMID 36057605]; ACTR1B (BioGRID) [PMID 23221635]; AGO2 (BioGRID/HPRD) [PMID 11914277, 14970384, 17932509]; AHCY (IntAct) [PMID 28877994]; AKAP9 (BioGRID) [PMID 23221635]; ALDH3A2 (BioGRID) [PMID 26186194]; ANO7 (BioGRID) [PMID 32176628]; AP3B1 (IntAct/BioGRID) [PMID 27173435]; APP (BioGRID) [PMID 21244100, 21832049]; ARMC5 (BioGRID) [PMID 35687106]; ASXL1 (BioGRID) [PMID 32683582]; ATF1 (BioGRID) [PMID 29884807, 35271311]; ATRX (IntAct/BioGRID) [PMID 27173435]; AURKB (IntAct/BioGRID) [PMID 32707033]; BAD (IntAct/BioGRID) [PMID 31980649]; BAP1 (BioGRID) [PMID 35446349]; BARD1 (BioGRID) [PMID 22990118]; BCR (IntAct/BioGRID) [PMID 32707033]; BRD7 (BioGRID) [PMID 30940648]; BRF2 (IntAct) [PMID 17353931]; CAPRIN1 (BioGRID) [PMID 29395067]; CCNF (BioGRID) [PMID 33729478, 36114006]; CCT2 (BioGRID) [PMID 29395067]; CCT6A (BioGRID) [PMID 29395067].
DDX20 interacts with CCT7 (BioGRID) [PMID 29395067]; CD2BP2 (BioGRID) [PMID 28561026]; CEP131 (BioGRID) [PMID 29395067]; CFTR (IntAct) [PMID 35156780, 36012204]; CIAO1 (IntAct/BioGRID) [PMID 17353931, 37689310]; CIT (BioGRID) [PMID 31586073]; CLN3 (IntAct/BioGRID) [PMID 20562859]; CLNS1A (BioGRID/HPRD) [PMID 11713266, 35271311]; CNOT9 (BioGRID) [PMID 29395067]; COG8 (HPRD) [PMID 11149922]; COIL (DIP/BioGRID) [PMID 21072240, 34079125]; COMTD1 (BioGRID) [PMID 26186194, 33961781]; COP1 (BioGRID) [PMID 37689310]; COPA (BioGRID) [PMID 21300694]; COPS5 (IntAct/BioGRID) [PMID 21145461]; CPSF6 (BioGRID) [PMID 35271311]; CPSF7 (IntAct/BioGRID) [PMID 28514442]; CRY2 (BioGRID) [PMID 25756610]; CRYAB (BioGRID) [PMID 24023879, 26186194]; CTBP1 (IntAct) [PMID 31041561]; CTTN (IntAct) [PMID 28877994]; CUL3 (BioGRID) [PMID 35563538]; DCAF4 (BioGRID) [PMID 37689310]; DCLRE1C (BioGRID) [PMID 26186194, 31900314]; DDRGK1 (BioGRID) [PMID 32807901].
DDX20 interacts with DHX9 (BioGRID/HPRD) [PMID 11149922]; DICER1 (IntAct/BioGRID) [PMID 23752268]; DISC1 (IntAct) [PMID 31413325]; DNM2 (IntAct) [PMID 32814053]; DYNC2H1 (BioGRID) [PMID 35831314]; DYRK2 (IntAct) [PMID 32707033]; EAF1 (IntAct/BioGRID) [PMID 27173435]; ECT2 (BioGRID) [PMID 31586073]; EFTUD2 (BioGRID) [PMID 28515276]; EGFR (BioGRID) [PMID 23956138]; EGLN3 (BioGRID) [PMID 26972000]; EIF2AK1 (IntAct/BioGRID) [PMID 27173435]; ERF (BioGRID) [PMID 17525531]; ESR1 (IntAct/BioGRID) [PMID 31527615]; ESR2 (BioGRID) [PMID 29509190]; ETV3 (BioGRID/HPRD) [PMID 12007404, 17525531]; EWSR1 (BioGRID) [PMID 29884807]; FA2H (BioGRID) [PMID 33961781]; FAM120C (BioGRID) [PMID 29395067]; FAXC (BioGRID) [PMID 33961781]; FBL (BioGRID) [PMID 11509230]; FBXW10 (HPRD) [PMID 12065586]; FGF14 (BioGRID) [PMID 33961781]; FUS (BioGRID) [PMID 29884807, 35271311]; FZR1 (BioGRID) [PMID 33306668].
DDX20 interacts with GAPDHS (IntAct/BioGRID) [PMID 28514442, 33961781]; GAR1 (BioGRID) [PMID 11509230]; GDAP1 (IntAct) [PMID 32814053]; GEMIN2 (IntAct/BioGRID/HPRD) [PMID 10601333, 10725331, 11149922, 11713266, 11714716, 11914277 and 6 more]; GEMIN4 (IntAct/BioGRID/HPRD) [PMID 10725331, 11713266, 11714716, 11914277, 12065586, 12668731 and 6 more]; GEMIN5 (IntAct/BioGRID/HPRD) [PMID 11714716, 11914277, 12065586, 23221635, 24923560, 26496610 and 3 more]; GEMIN6 (IntAct/BioGRID/HPRD) [PMID 11748230, 12065586, 24981860, 28514442, 29395067, 33961781]; GEMIN7 (IntAct/BioGRID) [PMID 24981860, 26496610, 28514442, 29395067, 33961781]; GEMIN8 (IntAct/BioGRID) [PMID 24981860, 28514442, 29395067, 33961781]; GIGYF2 (BioGRID) [PMID 20696395]; GOLGA2 (BioGRID) [PMID 29395067]; GPR17 (BioGRID) [PMID 33961781]; GSK3B (IntAct/BioGRID) [PMID 17353931]; GTF2B (HPRD) [PMID 11149922]; HAX1 (BioGRID) [PMID 32877691]; HCST (BioGRID) [PMID 33961781]; HDAC11 (IntAct/BioGRID) [PMID 23752268]; HDAC2 (HPRD) [PMID 12007404]; HDAC5 (BioGRID/HPRD) [PMID 12007404, 21081666]; HDLBP (BioGRID) [PMID 36244648]; HSCB (IntAct/BioGRID) [PMID 28380382]; HSPA8 (BioGRID) [PMID 32687490]; HTT (IntAct) [PMID 32814053]; ITCH (BioGRID) [PMID 26908624]; JUN (IntAct) [PMID 25609649].
DDX20 interacts with KDM6B (BioGRID) [PMID 30224337]; KIF14 (BioGRID) [PMID 31586073]; KIF23 (BioGRID) [PMID 31586073]; LMBR1L (BioGRID) [PMID 31073040]; LSM1 (BioGRID) [PMID 29395067]; LSM11 (IntAct/BioGRID) [PMID 28514442, 33961781]; LSM2 (BioGRID) [PMID 10601333, 29395067]; LSM4 (BioGRID) [PMID 29395067]; MAP1LC3A (IntAct) [PMID 20562859]; MAPRE3 (BioGRID) [PMID 34079125]; MCM3 (IntAct/BioGRID) [PMID 27173435]; MECP2 (IntAct) [PMID 32814053]; MED19 (IntAct) [PMID 15175163]; MED29 (IntAct) [PMID 15175163]; MEN1 (BioGRID) [PMID 35850772]; MFAP1 (IntAct/BioGRID) [PMID 27173435]; MFSD4A (BioGRID) [PMID 33961781]; MTX2 (BioGRID) [PMID 32877691]; MYC (IntAct/BioGRID) [PMID 17314511, 17353931, 29467282]; MYO6 (BioGRID) [PMID 24981860]; N4BP2 (BioGRID) [PMID 29395067]; NAF1 (IntAct/BioGRID) [PMID 27173435]; NANOG (BioGRID) [PMID 26687479]; NAPA (IntAct) [PMID 28877994]; NAPG (IntAct) [PMID 28877994].
DDX20 interacts with NCBP1 (IntAct/BioGRID) [PMID 26496610, 32960270]; NCBP2 (IntAct) [PMID 26382858]; NCBP3 (IntAct) [PMID 26382858]; NCKIPSD (IntAct) [PMID 35016035]; NCOR1 (HPRD) [PMID 12007404]; NCOR2 (HPRD) [PMID 12007404]; NPAS1 (BioGRID) [PMID 33961781]; NPTN (BioGRID) [PMID 33961781]; NR0B2 (HPRD) [PMID 14963109]; NR2C2 (BioGRID) [PMID 30463901]; NSD2 (BioGRID) [PMID 24923560]; NTRK1 (BioGRID) [PMID 25921289]; NUFIP1 (BioGRID) [PMID 26275778]; OASL (IntAct/BioGRID) [PMID 30833792]; OTULIN (BioGRID) [PMID 36398858]; P2RY10 (BioGRID) [PMID 33961781]; P2RY12 (BioGRID) [PMID 26186194]; P2RY6 (IntAct/BioGRID) [PMID 30833792]; PAK4 (IntAct/BioGRID) [PMID 32707033]; PARP16 (BioGRID) [PMID 26186194]; PARP2 (IntAct/BioGRID) [PMID 21812934, 23221635]; PFN1 (BioGRID) [PMID 34079125]; PFN2 (BioGRID) [PMID 24981860]; PHAX (IntAct/BioGRID) [PMID 28514442, 33961781]; PHB1 (BioGRID) [PMID 27025967].
DDX20 interacts with PHB2 (IntAct/BioGRID) [PMID 17353931]; PHGDH (IntAct) [PMID 28877994]; PLCD3 (BioGRID) [PMID 33961781]; PLEKHA4 (BioGRID) [PMID 31091453]; PLEKHA7 (IntAct) [PMID 28877994]; PNKP (IntAct/BioGRID) [PMID 17353931]; POLD1 (IntAct/BioGRID) [PMID 27173435]; POLR1E (IntAct/BioGRID) [PMID 17353931]; POLR2C (BioGRID) [PMID 34079125]; POMK (IntAct/BioGRID) [PMID 32707033]; POU5F1 (BioGRID) [PMID 26687479]; PPP4C (HPRD) [PMID 12668731]; PPP4R2 (BioGRID) [PMID 12668731]; PRKAB1 (IntAct) [PMID 17353931]; PRKN (BioGRID) [PMID 35509820]; PRMT1 (BioGRID) [PMID 34728620]; PRMT5 (HPRD) [PMID 11713266]; PRRC2A (BIND/IntAct/BioGRID/HPRD) [PMID 14667819, 29395067]; PSEN1 (IntAct/BioGRID) [PMID 25959826]; PSKH1 (IntAct/BioGRID) [PMID 32707033]; PSKH2 (IntAct/BioGRID) [PMID 32707033]; PTP4A3 (IntAct) [PMID 17353931]; PTPN9 (BioGRID) [PMID 27432908]; PXN (BioGRID) [PMID 34079125]; RAF1 (BioGRID) [PMID 36244648].
DDX20 interacts with RB1CC1 (BioGRID) [PMID 34226595]; RBM14 (IntAct/BioGRID) [PMID 27173435]; RBM39 (BioGRID) [PMID 35271311]; RBMY1A1 (HPRD) [PMID 11149922]; RBMY1C (HPRD) [PMID 11149922]; RC3H2 (BioGRID) [PMID 30209976]; RDX (BioGRID) [PMID 33961781]; RN7SL1 (BioGRID) [PMID 23221635]; RNPS1 (IntAct/BioGRID) [PMID 17353931]; RNU1-1 (BioGRID) [PMID 23221635]; RNU2-1 (BioGRID) [PMID 23221635]; RPN1 (IntAct) [PMID 28877994]; RPRD1B (IntAct) [PMID 28877994]; RPS6KL1 (IntAct/BioGRID) [PMID 32707033]; RPSA (IntAct) [PMID 28877994]; RRBP1 (IntAct) [PMID 28877994]; RSPRY1 (IntAct) [PMID 28877994]; SAFB (IntAct) [PMID 28877994]; SCN2B (BioGRID) [PMID 26186194]; SDC4 (IntAct) [PMID 28877994]; SEC13 (IntAct) [PMID 28877994]; SEC16A (BioGRID) [PMID 29395067]; SEC23A (IntAct) [PMID 28877994]; SEC23B (IntAct) [PMID 28877994]; SEC24C (IntAct) [PMID 28877994].
DDX20 interacts with SEH1L (IntAct) [PMID 28877994]; SEMA7A (IntAct) [PMID 28877994]; SEPHS1 (IntAct) [PMID 28877994]; SEPTIN2 (IntAct) [PMID 28877994]; SEPTIN7 (IntAct) [PMID 28877994]; SERPINH1 (IntAct) [PMID 28877994]; SET (IntAct) [PMID 28877994]; SETD1A (IntAct) [PMID 28877994]; SF1 (IntAct) [PMID 28877994]; SFPQ (IntAct) [PMID 28877994]; SGF29 (IntAct) [PMID 28877994]; SGTA (IntAct) [PMID 28877994]; SH3GL1 (IntAct) [PMID 28877994]; SH3KBP1 (IntAct) [PMID 28877994]; SHKBP1 (IntAct) [PMID 28877994]; SIGLECL1 (IntAct/BioGRID) [PMID 28514442, 33961781]; SIN3A (HPRD) [PMID 12007404]; SIPA1L3 (IntAct) [PMID 28877994]; SIRT7 (BioGRID) [PMID 22586326]; SLBP (IntAct) [PMID 28877994]; SLC15A3 (IntAct/BioGRID) [PMID 30833792]; SLC16A11 (IntAct) [PMID 28666119]; SLX1A (IntAct/BioGRID) [PMID 19596235]; SLX1B (IntAct/BioGRID) [PMID 19596235]; SMN1 (IntAct/DIP/BioGRID/HPRD) [PMID 10601333, 10942426, 11713266, 11714716, 11914277, 12065586 and 14 more].
DDX20 interacts with SMN2 (IntAct/DIP/BioGRID/HPRD) [PMID 10601333, 10942426, 11713266, 11714716, 11914277, 12065586 and 14 more]; SMTN (IntAct) [PMID 28877994]; SNAI1 (BioGRID) [PMID 29331416]; SNRNP70 (IntAct/BioGRID) [PMID 24981860, 28514442, 28877994, 29395067, 29802200, 33961781]; SNRPA (BioGRID) [PMID 35271311]; SNRPB (DIP/BioGRID/HPRD) [PMID 10601333, 11713266, 21072240, 33961781, 35271311]; SNRPB2 (BioGRID/HPRD) [PMID 11149922, 35271311]; SNRPC (BioGRID) [PMID 35271311]; SNRPD1 (BioGRID/HPRD) [PMID 10601333]; SNRPD2 (BioGRID/HPRD) [PMID 10601333, 24981860, 35271311]; SNRPD3 (BioGRID/HPRD) [PMID 10601333]; SNRPE (IntAct/BioGRID/HPRD) [PMID 10601333, 24981860, 28514442, 33961781]; SNRPF (IntAct/BioGRID/HPRD) [PMID 10601333, 24981860, 28514442, 33961781, 35271311]; SNRPG (BioGRID/HPRD) [PMID 10601333, 28514442, 33961781]; SNRPGP15 (IntAct) [PMID 28514442]; SNRPN (BioGRID/HPRD) [PMID 10725331, 11149922, 11713266, 33961781]; SNUPN (BioGRID) [PMID 12095920]; SNW1 (IntAct) [PMID 28877994]; SNX9 (IntAct) [PMID 28877994]; SORBS1 (IntAct) [PMID 28877994]; SORBS2 (IntAct) [PMID 28877994]; SPINT1 (IntAct) [PMID 28877994]; SPTAN1 (IntAct) [PMID 28877994]; SPTBN1 (IntAct) [PMID 28877994]; SQSTM1 (IntAct) [PMID 28877994].
DDX20 interacts with SRC (IntAct) [PMID 28877994]; SRP54 (BioGRID) [PMID 23221635]; SRP9 (BioGRID) [PMID 23221635]; SRRM2 (IntAct) [PMID 28877994]; SRRT (IntAct) [PMID 28877994]; SSR1 (IntAct) [PMID 28877994]; STAT5A (BioGRID) [PMID 33961781]; STAU1 (BioGRID) [PMID 30948266]; STIP1 (BioGRID) [PMID 33239621]; STOML2 (IntAct) [PMID 28877994]; STON2 (IntAct) [PMID 28877994]; STRAP (IntAct/BioGRID) [PMID 24981860, 26496610, 28514442, 29395067, 33961781]; STXBP2 (HPRD) [PMID 11748230]; SYNCRIP (BioGRID) [PMID 29395067]; TACSTD2 (BioGRID) [PMID 33961781]; TCF3 (BioGRID) [PMID 22354994]; TIA1 (BioGRID) [PMID 29395067]; TIPARP (BioGRID) [PMID 35439318]; TMPRSS11B (BioGRID) [PMID 34709727]; TMPRSS2 (BioGRID) [PMID 34709727]; TOP3B (BioGRID) [PMID 29395067]; TOR1A (IntAct) [PMID 32814053]; TP53 (BioGRID) [PMID 22174681, 32807901]; TP53BP1 (IntAct/BioGRID) [PMID 29656893]; TPTE (IntAct/BioGRID) [PMID 28330616].
DDX20 interacts with TRIM25 (BioGRID) [PMID 29117863]; TRIM67 (BioGRID) [PMID 36215168]; TYRO3 (IntAct/BioGRID) [PMID 35384245]; UBE2O (BioGRID) [PMID 36273042]; UBL4A (BioGRID) [PMID 23246001]; UFL1 (BioGRID) [PMID 32807901]; UNC93B1 (IntAct/BioGRID) [PMID 30833792]; USO1 (IntAct/BioGRID) [PMID 28514442, 29395067, 33961781]; USP9X (BioGRID) [PMID 23112048]; WRAP53 (IntAct/DIP) [PMID 21072240]; ZFP36L2 (BioGRID) [PMID 29449217].
DDX20 is in a complex with CLNS1A (CORUM) [PMID 11713266]; DHX9 (CORUM) [PMID 11149922]; GEMIN2 (IntAct/CORUM) [PMID 10601333, 11149922, 11713266, 11714716, 11748230, 12065586 and 6 more]; GEMIN4 (IntAct/CORUM) [PMID 11149922, 11713266, 11714716, 11748230, 12065586, 12067652 and 7 more]; GEMIN5 (IntAct/CORUM) [PMID 11714716, 11748230, 12065586, 12067652, 14681455, 15120993 and 4 more]; GEMIN6 (IntAct/CORUM) [PMID 11748230, 12065586, 12067652, 14681455, 15120993, 15494309 and 2 more]; GEMIN7 (IntAct/CORUM) [PMID 11748230, 12065586, 12067652, 14681455, 15120993, 15494309 and 2 more]; GEMIN8 (IntAct/CORUM) [PMID 12067652, 14681455, 15120993, 17178713, 32485878]; GTF2B (CORUM) [PMID 11149922]; POLR2A (CORUM) [PMID 11149922]; PPP4C (CORUM) [PMID 12668731]; PPP4R2 (CORUM) [PMID 12668731]; PRMT5 (CORUM) [PMID 11713266]; SMN1 (IntAct/CORUM) [PMID 10601333, 11713266, 11714716, 12065586, 12067652, 14681455 and 4 more]; SMN2 (IntAct/CORUM) [PMID 10601333, 11713266, 11714716, 12065586, 12067652, 14681455 and 4 more]; SNRPA (CORUM) [PMID 11748230, 15494309]; SNRPB (CORUM) [PMID 10601333, 11149922, 11713266, 11748230, 15494309, 17178713]; SNRPB2 (CORUM) [PMID 11149922]; SNRPD1 (CORUM) [PMID 10601333, 11748230, 17178713]; SNRPD2 (CORUM) [PMID 10601333, 11748230, 17178713]; SNRPD3 (CORUM) [PMID 10601333, 11748230, 17178713]; SNRPE (CORUM) [PMID 10601333, 11748230, 17178713]; SNRPF (CORUM) [PMID 10601333, 11748230, 17178713]; SNRPG (CORUM) [PMID 10601333, 11748230, 17178713]; SNRPN (CORUM) [PMID 11149922, 11748230].
DDX20 is in a complex with STRAP (IntAct/CORUM) [PMID 12067652, 14681455, 15120993, 15494309, 17178713, 32485878]; TBP (CORUM) [PMID 11149922].